# symbiont cell surface

Organism: Rattus norvegicus
Source: Gene Ontology annotations
Aspect: cellular component
Evidence codes: IEA electronic annotation; ISO sequence orthology; ISS sequence or structural similarity

The cell surface of a secondary, endosymbiont organism with which the first organism is interacting. The symbiont is defined as the smaller of the organisms involved in a symbiotic interaction.

Genes annotated directly (6):
- C4a (complement C4A (Rodgers blood group)): is active in, ISS; ISO | located in, ISO
- C4b (complement C4B): is active in, ISS; ISO | located in, ISO
- Cfh (complement factor H): located in, ISO
- Fcna (ficolin A): is active in, ISS
- Fcnb (ficolin B): is active in, ISS; IEA; ISO
- Gbp5 (guanylate binding protein 5): is active in, IEA; ISO

Genes annotated directly: is active in, ISO (6):
- C1r (complement C1r)
- C1qa (complement C1q A chain)
- C2 (complement C2)
- Gbp2 (guanylate binding protein 2)
- Cfb (complement factor B)
- Gbp1 (guanylate binding protein 1)

Genes annotated directly: is active in, ISS; ISO (8):
- C1qb (complement C1q B chain)
- C1qc (complement C1q C chain)
- C1s (complement C1s)
- C3 (complement C3)
- Gzmk (granzyme K)
- Masp1 (MBL associated serine protease 1)
- Masp2 (MBL associated serine protease 2)
- Mbl2 (mannose binding lectin 2)

Identifier: GO:0106139
Synonyms: endosymbiont cell surface
Parent terms: is a other organism part
